PDGFRB (platelet derived growth factor receptor beta)
Homo sapiens, KEA3, The Kinase Library library

Content: substrates predicted from peptide-array kinase motifs

Predicted substrates (60):
EIF1B, MET, RBM14, DLG3, NTRK1, EIF1, SHROOM1, TRIOBP, RIPK1, NDUFS6, SH2D3C, EPB41, TTN, EPPK1, LRBA, CD22, MYL12B, FKBP5, CNOT9, PTBP1, DDR2, NDUFB10, LAT, IRS2, EPB41L2,
HRH1, IFNAR1, SEC14L3, TMOD3, KIT, DDR1, FCHO1, TLN1, ATXN1, GDI2, EIF3I, MYL12A, NEDD9, RICTOR, GAB2, TRA2A, ARHGAP35, GTF2F2, FLT4, DDX41, ACLY, SEC14L2, ADD2, PTK2B, SLC20A2,
ITSN1, DYRK1A, LAX1, DDX39A, THRB, CKMT2, FZD2, DYRK1B, NOX4, DDX39B
